Compound: Ruxolitinib phosphate
Species: Homo sapiens
Database: DSigDB
Evidence: approved drug, PubChem bioassay activity

Targets (2):
- JAK1 (Janus kinase 1)
- JAK2 (Janus kinase 2)
